# glutamate formiminotransferase deficiency

Organism: Homo sapiens
Source: Rat Genome Database disease ontology annotations
Evidence codes: EXP inferred from experiment; IAGP association of genotype and phenotype

A vitamin metabolic disorder characterized by elevated formiminoglutamate in urine and plasma and variable intellectual, developmental, and hematological phenotypes that has material basis in homozygous or compound heterozygous mutation in the FTCD gene on chromosome 21q22.3.

Genes annotated directly (2):
- COL6A2 (collagen type VI alpha 2 chain): IAGP from ClinVar PMID:25741868
- FTCD (formimidoyltransferase cyclodeaminase): EXP from CTD; IAGP from OMIM; IAGP from ClinVar PMID:12815595; 4 more

Identifier: DOID:0111679
Synonyms: Arakawa syndrome 1; FIGLUria; FIGLU-Uria; formiminoglutamic acidemia; formiminoglutamic aciduria; formiminoglutamicaciduria (FIGLU-uria)
Parent terms: is a vitamin metabolic disorder; is a autosomal recessive disease
